Compounds and their targets, Probes & Drugs
Organism: Homo sapiens

ICX5600022: SLC6A3 (biochemical pActivity 7.48)
PD177846: SLC6A3 (biochemical pActivity 7.51)
clobenztropine: SLC6A3 (biochemical pActivity 7.52)
D-211A: SLC6A3 (biochemical pActivity 7.54); SLC6A4 (biochemical pActivity 4.92); SLC6A2 (biochemical pActivity 6.41)
ALE-26018: SLC6A3 (biochemical pActivity 7.55); SLC6A4 (biochemical pActivity 9.19); SLC6A2 (biochemical pActivity 7.62)
PD178780: SLC6A3 (biochemical pActivity 7.6); SIGMAR1 (biochemical pActivity 6.17)
WIN-35066-2: SLC6A3 (biochemical pActivity 7.64); SLC6A2 (biochemical pActivity 6.15); SLC6A4 (biochemical pActivity 6.23)
ICX5609015: SLC6A3 (biochemical pActivity 7.76; cellular pActivity 7.42); SLC6A4 (biochemical pActivity 5.72)
PD177806: SLC6A3 (biochemical pActivity 7.79)
ICX5600024: SLC6A3 (biochemical pActivity 7.8)
PD180848: SLC6A3 (biochemical pActivity 7.8); SLC6A4 (biochemical pActivity 9.52); SLC6A2 (biochemical pActivity 7.7)
ICX5609014: SLC6A3 (biochemical pActivity 7.82); SLC6A4 (biochemical pActivity 6.13)
WIN 35,428: SLC6A3 (biochemical pActivity 7.89)
ICX5600017: SLC6A3 (biochemical pActivity 7.95); SIGMAR1 (biochemical pActivity 6.15)
D-211B: SLC6A3 (biochemical pActivity 7.96); SLC6A2 (biochemical pActivity 6.38); SLC6A4 (biochemical pActivity 5.83)
PD075952: SLC6A3 (biochemical pActivity 8.15)
LIAFENSINE: SLC6A3 (biochemical pActivity 8.24); SLC6A2 (biochemical pActivity 8.06); SLC6A4 (biochemical pActivity 8.96)
PD188618: SLC6A3 (biochemical pActivity 8.38)
ICX5608984: SLC6A3 (biochemical pActivity 8.48); SLC6A4 (biochemical pActivity 7.52)
PD177864: SLC6A3 (biochemical pActivity 8.57)
DASOTRALINE: SLC6A3 (biochemical pActivity 8.7); SLC6A4 (biochemical pActivity 7.85); SLC6A2 (biochemical pActivity 8.4)
ICX5600025: SLC6A3 (biochemical pActivity 8.76)
PD177808: SLC6A3 (biochemical pActivity 8.77)
JNJ7925476 HCl: SLC6A3 (biochemical pActivity 8.8); SLC6A2 (biochemical pActivity 8.39); SLC6A4 (biochemical pActivity 9.57)
RTI-121: SLC6A3 (biochemical pActivity 8.96); SLC6A4 (biochemical pActivity 7.18); SLC6A2 (biochemical pActivity 6.96)
PD090503: SLC6A3 (cellular pActivity 4.17); SLC6A2 (cellular pActivity 4.7); SLC6A4 (cellular pActivity 7.7)
Bip-tyr-thr-pro-lys-thr: SLC6A3 (cellular pActivity 4.72)
PD086007: SLC6A3 (cellular pActivity 4.72); SLC6A2 (cellular pActivity 5.13); SLC6A4 (cellular pActivity 8.4)
Bip-tyr-ala-pro-lys-thr(obzl)-gly: SLC6A3 (cellular pActivity 4.96)
Bip-tyr(3bzl)-thr-pro-lys-thr: SLC6A3 (cellular pActivity 5.0)
PD182771: SLC6A3 (cellular pActivity 5.22); SLC6A2 (cellular pActivity 5.72); SLC6A4 (cellular pActivity 7.82)
PD089646: SLC6A3 (cellular pActivity 5.25)
REBOXETINE: SLC6A3 (cellular pActivity 5.28); SLC6A4 (cellular pActivity 7.0); SLC6A2 (inhibitor; biochemical pActivity 7.41; cellular pActivity 8.54)
CE-123: SLC6A3 (cellular pActivity 5.34)
R-NORDULOXETINE: SLC6A3 (cellular pActivity 5.45); SLC6A2 (cellular pActivity 6.38); SLC6A4 (cellular pActivity 8.12)
PD156901: SLC6A3 (cellular pActivity 5.47)
PD089639: SLC6A3 (cellular pActivity 5.55)
PD181665: SLC6A3 (cellular pActivity 5.62)
TFEB activator 3: SLC6A3 (cellular pActivity 5.67)
PD178258: SLC6A3 (cellular pActivity 5.68); SLC6A2 (cellular pActivity 7.24); SLC6A4 (cellular pActivity 8.1)
